# positive regulation of protein export from nucleus

Organism: Mus musculus
Source: Gene Ontology annotations
Aspect: biological process
Evidence codes: IDA direct assay; IEA electronic annotation; IMP mutant phenotype; ISO sequence orthology; ISS sequence or structural similarity

Any process that activates or increases the frequency, rate or extent of directed movement of proteins from the nucleus into the cytoplasm.

Genes annotated directly (14):
- Prkaca (protein kinase, cAMP dependent, catalytic, alpha): acts upstream of or within, IMP (positively regulates protein export from nucleus) PMID:17043310
- Prkd1 (protein kinase D1): involved in, ISO; IEA
- Sirt6 (sirtuin 6): involved in, IDA PMID:27457971; IEA; ISO
- Wipf1 (WAS/WASL interacting protein family, member 1): involved in, ISO
- Camk1 (calcium/calmodulin-dependent protein kinase I): acts upstream of or within, IDA PMID:11081517 | involved in, IEA; ISO
- Gsk3b (glycogen synthase kinase 3 beta): acts upstream of or within, ISO
- Xpo4 (exportin 4): involved in, ISO
- Ctdspl2 (CTD small phosphatase like 2): acts upstream of or within, IMP (positively regulates protein export from nucleus) PMID:25100727
- Sfn (stratifin): involved in, IDA PMID:17938205
- Ppm1a (protein phosphatase 1A, magnesium dependent, alpha isoform): acts upstream of or within, IMP (positively regulates protein export from nucleus) PMID:25100727
- Mdm2 (MDM2 proto-oncogene): involved in, ISO; IEA
- Camk4 (calcium/calmodulin-dependent protein kinase IV): acts upstream of or within, IDA PMID:11081517
- Tpr (translocated promoter region, nuclear basket protein): involved in, ISS; ISO
- Anp32b (acidic nuclear phosphoprotein 32 family member B): involved in, ISO

Genes annotated directly: involved in, IEA; ISO (4):
- Emd (emerin)
- Mllt6 (myeloid/lymphoid or mixed-lineage leukemia; translocated to, 6)
- Rapgef3 (Rap guanine nucleotide exchange factor (GEF) 3)
- Prpf4b (pre-mRNA processing factor 4B)

Genes annotated directly: involved in, ISS; IEA; ISO (4):
- Bag3 (BCL2-associated athanogene 3)
- Gas6 (growth arrest specific 6)
- Rbm22 (RNA binding motif protein 22)
- Ywhae (tyrosine 3-monooxygenase/tryptophan 5-monooxygenase activation protein, epsilon polypeptide)

Identifier: GO:0046827
Synonyms: positive regulation of protein export from cell nucleus; positive regulation of protein export out of nucleus; positive regulation of protein transport from nucleus to cytoplasm; positive regulation of protein-nucleus export; up regulation of protein export from nucleus; up-regulation of protein export from nucleus
Parent terms: is a positive regulation of nucleocytoplasmic transport; is a regulation of protein export from nucleus; is a positive regulation of intracellular protein transport
Regulates: positively regulates protein export from nucleus
